Organism: Mus musculus
Source: miEAA, miRWalk GO mature

microRNAs (3):
mmu-miR-15a-5p, mmu-miR-24-3p, mmu-miR-9-5p

microRNA set: GO0015183 l aspartate transmembrane transporter activity
